Organism: Homo sapiens
Source: singleCellBase
Tissue: Thymus

Markers, PMID 32079746 (20):
- C20orf204 (chromosome 20 open reading frame 204)
- GNG11 (G protein subunit gamma 11)
- CTSV (cathepsin V)
- HIC1 (HIC ZBTB transcriptional repressor 1)
- GOLM1 (golgi membrane protein 1)
- PSMB11 (proteasome subunit beta 11)
- DLK1 (delta like non-canonical Notch ligand 1)
- PRSS16 (serine protease 16)
- NUPR1 (nuclear protein 1, transcriptional regulator)
- GAA (alpha glucosidase)
- CCL25 (C-C motif chemokine ligand 25)
- PAX1 (paired box 1)
- DACT1 (dishevelled binding antagonist of beta catenin 1)
- PIK3R1 (phosphoinositide-3-kinase regulatory subunit 1)
- SCX (scleraxis bHLH transcription factor)
- COX7A1 (cytochrome c oxidase subunit 7A1)
- S100A14 (S100 calcium binding protein A14)
- PRAP1 (proline rich acidic protein 1)
- PLTP (phospholipid transfer protein)
- PDLIM1 (PDZ and LIM domain 1)

Cell type: Ctec, Thymus
Papers: A cell atlas of Human thymic development defines T cell repertoire formation
